Kinase: BLK (BLK proto-oncogene, Src family tyrosine kinase)
Species: Homo sapiens
Database: KEA3, GTEx.coexp library
Content: genes co-expressed with the kinase across GTEx samples

Co-expressed genes (299):
ABI3, ACAP1, ADGRG5, AIM2, AKNA, ANKRD44, APOBEC3D, APOBEC3F, APOBEC3G, APOBEC3H, ARHGAP30, ARHGAP4, ARHGAP45, ARHGEF1, ARHGEF18, ATAD5, ATM, ATP2A3, BANK1, BATF, BCAS4, BFSP2, BFSP2-AS1, BIRC3, BLNK,
BMF, BORA, BTK, BTLA, BTN2A2, BTN3A1, BTN3A2, CALHM6, CARD11, CARD8, CARMIL2, CCDC88C, CCR6, CCR7, CCR9, CD180, CD19, CD1C, CD1D, CD22, CD226, CD27, CD37, CD38, CD40,
CD48, CD52, CD53, CD69, CD70, CD72, CD74, CD79A, CD79B, CD80, CD84, CDC42SE2, CEPT1, CERKL, CIITA, CLEC17A, CLEC2D, CLECL1, CLNK, CNR2, CORO1A, CORO7, CR2, CSK, CSTF3-DT,
CXCR3, CXCR5, CYTH1, DENND1C, DENND2D, DOCK2, DOCK8, DRAM2, EAF2, EBI3, EDEM1, EED, ENTPD1, FAM30A, FANCD2, FCER2, FCMR, FCRL1, FCRL2, FCRL3, FCRL4, FCRL5, FCRLA, FGD2, GCSAM,
GLYATL1B, GNGT2, GPR15, GPR174, GPR183, GPR55, GRAP, GRAPL, GRK2, GVINP1, HCP5, HLA-DMA, HLA-DMB, HLA-DOA, HLA-DOB, HLA-DPA1, HLA-DPB1, HLA-DQA1, HLA-DQB1, HLA-DRA, HLA-F, HSH2D, HVCN1, IFNG-AS1, IKZF1,
IKZF3, IL10RA, IL16, IL21R, IL24, IL27RA, IL2RA, IL9R, INPP5D, IRAG2, IRF4, IRF5, IRF8, ISG20, ITGA4, ITGAL, ITGB7, KBTBD8, KLHL6, LAX1, LCK, LGALS14, LILRB1, LIMD2, LINC00426,
LINC00494, LINC00926, LINC00996, LINC01215, LINC01480, LINC01684, LINC01781, LINC01800, LINC02422, LPXN, LRRK1, LTB, LY75, LY86, LY9, MAN2B1, MAP4K1, MAP4K2, MBD4, MCM2, MCM5, MCOLN2, MFNG, MIR5195, MITD1,
MOB1A, MOB3A, MPEG1, MS4A1, MYBL2, MYO1G, NAPSB, NCKAP1L, NCOA3, NFKBIE, NIBAN3, NIN, NLRC3, NLRC5, NRROS, NUP210, OAS2, P2RX5, P2RY10, P2RY8, PARP15, PARVG, PATL2, PAX5, PDCD1,
PIF1, PIK3AP1, PIK3CD, PIM2, PLA2G2D, PLCG2, PNOC, POU2AF1, POU2F2, PRAMENP, PSD4, PSMB10, PSMB8, PSMB8-AS1, PSMB9, PTPN22, PTPN6, PTPN7, PTPRCAP, RASAL3, RASGRP2, RCSD1, RFX5, RHOH, RINL,
RNASET2, RNF44, RPL31P11, RUBCNL, RUFY4, RUNX3, SAILR, SAMD9L, SASH3, SCARNA9, SCIMP, SEL1L3, SEMA7A, SEPTIN6, SEPTIN9, SIDT1, SIPA1, SIT1, SKAP1, SLAMF1, SLAMF6, SLAMF7, SLFN13, SNX8, SP100,
SP110, SP140, SP140L, SPIB, SPN, STAP1, STK4, SYK, TAP1, TAP2, TBC1D10C, TCF7, TCL1A, TIGIT, TLR10, TLR7, TMC6, TMC8, TMEM131L, TMEM156, TMPO, TMSB4X, TNF, TNFAIP8, TNFRSF13B,
TNFRSF13C, TNFRSF17, TNFRSF8, TNFSF11, TRAF1, TRAF3, TRAF3IP3, TRIM14, TRIM22, TSPAN33, TTC24, TYK2, UCP2, UNC93B1, VHL, VOPP1, VPREB3, WDFY4, XXYLT1-AS2, ZC3H12D, ZNF101, ZNF107, ZNF589, ZNF831
